GO term: opioid growth factor receptor activity
Species: Macaca mulatta
Database: Gene Ontology annotations
Description: Combining with the opioid growth factor (OGF, met-enkephalin) and transmitting the signal across the nuclear membrane. Met-enkephalin is an endogenous opioid peptide that binds to opioid and opioid growth factor receptors, regulating tissue growth in a variety of cellular processes.
Identifier: GO:0140625
Synonyms: methionine enkephalin receptor activity
Parent terms: is a peptide receptor activity
Aspect: molecular function
Evidence codes: IEA electronic annotation

Genes annotated directly (2):
- OGFR (opioid growth factor receptor): enables, IEA
- OGFRL1 (opioid growth factor receptor like 1): enables, IEA
